FOSL2 (FOS like 2, AP-1 transcription factor subunit)
Homo sapiens, ChEA3 tissue library, brain

Content: genes co-expressed with the factor in samples of this tissue

Co-expressed genes (300):
FURIN, TLN1, PIEZO1, MYH9, CAVIN1, ACTN4, BHLHE40, PKM, PLEC, PLXND1, ANKRD52, PFKP, NIBAN2, ACTN1, EHBP1L1, MYOF, ITGA3, FLNC, LTBP3, ITGAV, LRP1, FLNB, APLP2, TGFB1, ASPH,
ZYX, CAPN2, WDR1, ANXA11, PSAP, NOMO1, CRIM1, P4HB, ESYT2, ANXA6, SBNO2, TGOLN2, TIMP2, TICAM1, LOXL2, KIFC3, ITPR3, S100A11, ACADVL, PDGFB, ISY1-RAB43, FLNA, LASP1, NFE2L1, MICAL2,
EHD2, RPS6KA4, CSRNP1, S100A16, TAGLN2, ECE1, CLIC4, JADE2, TCIRG1, LIF, TAP2, NACC1, CTSD, SLC4A2, AHNAK, ABHD2, PNPLA6, MXRA7, LGALS1, EFEMP2, MAP4, IRAK1, ITGA5, ATP2A2, MAFK,
ARHGDIA, TMBIM1, RAB11FIP5, NCOR2, CHPF2, CTSZ, TGFBR2, AP2M1, PPP6R1, EMP1, NCEH1, LAMP1, PRKCSH, CALR, QSOX1, SLC7A5, PVR, EIF4G1, GIPC1, RRBP1, TFE3, BSG, GJD3, UHMK1, NDST1,
DKK3, ITGB3, PLOD2, SFXN3, SEC61A1, CSPG4, HTRA1, GANAB, ZBTB7B, HK1, SHC1, MPRIP, INTS1, IL6ST, SEMA7A, SQSTM1, ADRA1B, MSN, MINK1, CAPNS1, MYO1C, IFFO2, CAPN1, RUSF1, EPAS1,
PPAN-P2RY11, OSMR, MMP2, NT5E, SERPINE1, COPZ2, NBL1, ANXA1, ECM1, OGFR, GADD45B, PACS1, TAOK2, TNFRSF12A, TSSK5P, PDGFRB, NUCB1, PLAU, CEP170B, ZC3H7B, FN1, TGM2, NOMO2, SPEG, FAM20C,
INF2, ATP1A1, SDC4, SCAF1, FBN1, SLC12A4, MT2A, SYNJ2, TACC1, ADAM15, ITGB1, RHOC, CDC50A, LOX, CHPF, CDC42EP1, APP, ARHGEF2, SMTN, PFKFB3, BCL9L, PLP2, SYNPO, ARFGAP1, NACC2,
ANAPC2, MMP14, LAMB1, IGFBP7, PYGB, MEF2D, CLPTM1, COL6A2, FLII, HCG4P7, BLTP2, SQOR, CTSB, COL7A1, MEGF8, GAS2L1, LAMB2, GALNT2, KLF9, ABLIM3, ARF3, BTBD1, MTPN, COL5A1, DNAJC5,
RAB5C, PTPA, HLA-C, GRK2, TEKTIP1, TGFBI, HDLBP, MCFD2, ALDH1A3, ZBTB4, LRP10, MBOAT7, TPD52L2, ZNF469, P2RY2, NFIX, PICALM, CLUH, COPG1, PTPRJ, GNB1, TOM1L2, NR3C1, AP2B1, UBE2H,
SELENON, DDR2, PRNP, HLA-A, TAGLN, XXBAC-BPG246D15.9, FXYD5, RHOB, FKBP8, MVP, NFIC, PXN, CAV1, RAVER1, CLSTN1, TRIO, ALDOA, IGFBP6, TBC1D9B, LRRC15, SETD7, ERRFI1, RP11-350J20.9, PLOD1, HLA-DRB5,
CPEB2, S100A6, STEAP3, PITPNM2, MAN1B1, AARS1, ZBTB47, GRN, SSH3, PRRC2A, GLS, ENG, LIMK1, RFTN1, SH3PXD2A, THBS2, CD151, KCNMA1, EDIL3, COL16A1, ZBTB38, MYL9, TESK1, OPTN, EPDR1,
SPATA20, TNIP1, HYOU1, COL4A2, PTPN11, CPT1A, LAMC1, RAB1B, ABR, ARAP1, TIMP3, OGDH, HLA-E, MBNL1, ARHGAP23, SPOCK1, CAP1, MGLL, USP5, SCARF2, GBP2, HEXB, AHR, RNF11, TPCN1
